Gene set: STK11
Organism: Homo sapiens
Source: Harmonizome dataset PhosphoSitePlus Substrates of Kinases
Set type: kinase
Association: substrate-kinase associations from low-throughput or high-throughput phosphoproteomics data
Measurement: association by data aggregation
serine/threonine kinase 11. This gene, which encodes a member of the serine/threonine kinase family, regulates cell polarity and functions as a tumor suppressor. Mutations in this gene have been associated with Peutz-Jeghers syndrome, an autosomal dominant disorder characterized by the growth of polyps in the gastrointestinal tract, pigmented macules on the skin and mouth, and other neoplasms. Alternate transcriptional splice variants of this gene have been observed but have not been thoroughly characterized. [provided by RefSeq, Jul 2008] (NCBI Entrez Gene Database, 6794)
Link: http://www.ncbi.nlm.nih.gov/gene/6794

Genes (20):
- PRKAA1 (protein kinase AMP-activated catalytic subunit alpha 1)
- MARK2 (microtubule affinity regulating kinase 2)
- SIK2 (salt inducible kinase 2)
- PAK1 (p21 (RAC1) activated kinase 1)
- BRSK1 (BR serine/threonine kinase 1)
- SMAD4 (SMAD family member 4)
- NUAK1 (NUAK family kinase 1)
- MELK (maternal embryonic leucine zipper kinase)
- STRADA (STE20 related adaptor alpha)
- NUAK2 (NUAK family kinase 2)
- TP53 (tumor protein p53)
- MARK3 (microtubule affinity regulating kinase 3)
- SIK3 (SIK family kinase 3)
- MARK4 (microtubule affinity regulating kinase 4)
- BRSK2 (BR serine/threonine kinase 2)
- PTEN (phosphatase and tensin homolog)
- MARK1 (microtubule affinity regulating kinase 1)
- STK11 (serine/threonine kinase 11)
- SNRK (SNF related kinase)
- SIK1 (salt inducible kinase 1)
